# retinol binding

Organism: Homo sapiens
Source: Harmonizome dataset GO Molecular Function Annotations 2015
Set type: molecular function

Interacting selectively and non-covalently with retinol, vitamin A1, 2,6,6-trimethyl-1-(9'-hydroxy-3',7'-dimethylnona-1',3',5',7'-tetraenyl)cyclohex-1-ene, one of the three components that makes up vitamin A. Retinol is an intermediate in the vision cycle and it also plays a role in growth and differentiation. (Gene Ontology, GO_0019841)

Genes (13):
- ADH4 (alcohol dehydrogenase 4 (class II), pi polypeptide)
- ADH7 (alcohol dehydrogenase 7 (class IV), mu or sigma polypeptide)
- RLBP1 (retinaldehyde binding protein 1)
- C8G (complement C8 gamma chain)
- CRABP2 (cellular retinoic acid binding protein 2)
- RBP1 (retinol binding protein 1)
- RBP4 (retinol binding protein 4)
- RBP3 (retinol binding protein 3)
- CRABP1 (cellular retinoic acid binding protein 1)
- LRAT (lecithin retinol acyltransferase)
- RBP2 (retinol binding protein 2)
- RBP5 (retinol binding protein 5)
- RBP7 (retinol binding protein 7)

Link: http://amigo.geneontology.org/amigo/term/GO:0019841
